# elongator holoenzyme complex

Organism: Macaca mulatta
Source: Gene Ontology annotations
Aspect: cellular component
Evidence codes: IBA biological aspect of ancestor; IEA electronic annotation

A heterohexameric protein complex composed two discrete heterotrimeric subcomplexes that is involved in modification of wobble nucleosides in tRNA.

Genes annotated directly (2):
- ELP6 (elongator acetyltransferase complex subunit 6): part of, IEA; IBA
- ELP4 (elongator acetyltransferase complex subunit 4): part of, IEA; IBA

Genes annotated directly: part of, IBA; IEA (4):
ELP5, ELP1, ELP3, ELP2

Identifier: GO:0033588
Parent terms: is a intracellular protein-containing complex; is a catalytic complex
